Organism: Homo sapiens
Source: Harmonizome dataset GO Biological Process Annotations 2015
Set type: biological process

Genes (146):
- ADCY6 (adenylate cyclase 6)
- APBB1 (amyloid beta precursor protein binding family B member 1)
- APP (amyloid beta precursor protein)
- ARHGAP4 (Rho GTPase activating protein 4)
- ARHGDIA (Rho GDP dissociation inhibitor alpha)
- ARHGEF1 (Rho guanine nucleotide exchange factor 1)
- ASCL1 (achaete-scute family bHLH transcription factor 1)
- ASPM (assembly factor for spindle microtubules)
- BMP7 (bone morphogenetic protein 7)
- CALR (calreticulin)
- CBFA2T2 (CBFA2/RUNX1 partner transcriptional co-repressor 2)
- CDK5 (cyclin dependent kinase 5)
- CDK5R1 (cyclin dependent kinase 5 regulatory subunit 1)
- CDK5RAP2 (CDK5 regulatory subunit associated protein 2)
- CDKL3 (cyclin dependent kinase like 3)
- CIB1 (calcium and integrin binding 1)
- CIT (citron rho-interacting serine/threonine kinase)
- CNTF (ciliary neurotrophic factor)
- CNTN2 (contactin 2)
- CNTN4 (contactin 4)
- CTDSP1 (CTD small phosphatase 1)
- DAB1 (DAB adaptor protein 1)
- DCC (DCC netrin 1 receptor)
- DGUOK (deoxyguanosine kinase)
- DIXDC1 (DIX domain containing 1)
- DLL1 (delta like canonical Notch ligand 1)
- DPYSL3 (dihydropyrimidinase like 3)
- DRAXIN (dorsal inhibitory axon guidance protein)
- DTX1 (deltex E3 ubiquitin ligase 1)
- EDNRB (endothelin receptor type B)
- EFNA1 (ephrin A1)
- EPHA4 (EPH receptor A4)
- EPHB2 (EPH receptor B2)
- FGF13 (fibroblast growth factor 13)
- FKBP4 (FKBP prolyl isomerase 4)
- FOXA2 (forkhead box A2)
- FUOM (fucose mutarotase)
- GDI1 (GDP dissociation inhibitor 1)
- GFAP (glial fibrillary acidic protein)
- GFI1 (growth factor independent 1 transcriptional repressor)
- GLI3 (GLI family zinc finger 3)
- GORASP1 (golgi reassembly stacking protein 1)
- GPR37L1 (G protein-coupled receptor 37 like 1)
- GSK3B (glycogen synthase kinase 3 beta)
- HDAC2 (histone deacetylase 2)
- HES1 (hes family bHLH transcription factor 1)
- HES5 (hes family bHLH transcription factor 5)
- HMG20A (high mobility group 20A)
- HOXA2 (homeobox A2)
- ID2 (inhibitor of DNA binding 2)
- ID4 (inhibitor of DNA binding 4)
- INPP5J (inositol polyphosphate-5-phosphatase J)
- IRX3 (iroquois homeobox 3)
- ISL1 (ISL LIM homeobox 1)
- ISL2 (ISL LIM homeobox 2)
- ITGB1 (integrin subunit beta 1)
- ITM2C (integral membrane protein 2C)
- JAG1 (jagged canonical Notch ligand 1)
- KANK1 (KN motif and ankyrin repeat domains 1)
- KATNA1 (katanin catalytic subunit A1)
- KIAA0319 (KIAA0319)
- KLK8 (kallikrein related peptidase 8)
- LBX1 (ladybird homeobox 1)
- LGALS1 (galectin 1)
- LINGO1 (leucine rich repeat and Ig domain containing 1)
- LMTK1 (lemur tail kinase 1)
- LMX1A (LIM homeobox transcription factor 1 alpha)
- LPAR1 (lysophosphatidic acid receptor 1)
- LRP4 (LDL receptor related protein 4)
- MAG (myelin associated glycoprotein)
- MBP (myelin basic protein)
- MED1 (mediator complex subunit 1)
- MEIS1 (Meis homeobox 1)
- MIB1 (MIB E3 ubiquitin protein ligase 1)
- MT3 (metallothionein 3)
- NGEF (neuronal guanine nucleotide exchange factor)
- NGFR (nerve growth factor receptor)
- NKX2-2 (NK2 homeobox 2)
- NOTCH1 (notch receptor 1)
- NOTCH3 (notch receptor 3)
- NR2E1 (nuclear receptor subfamily 2 group E member 1)
- NR2F1 (nuclear receptor subfamily 2 group F member 1)
- NRP1 (neuropilin 1)
- NTN1 (netrin 1)
- OLIG2 (oligodendrocyte transcription factor 2)
- OMG (oligodendrocyte myelin glycoprotein)
- PAFAH1B1 (platelet activating factor acetylhydrolase 1b regulatory subunit 1)
- PAQR3 (progestin and adipoQ receptor family member 3)
- PAX6 (paired box 6)
- PBX1 (PBX homeobox 1)
- PHOX2B (paired like homeobox 2B)
- PLK2 (polo like kinase 2)
- PLXNA3 (plexin A3)
- PMP22 (peripheral myelin protein 22)
- PRPF19 (pre-mRNA processing factor 19)
- PSEN1 (presenilin 1)
- PTEN (phosphatase and tensin homolog)
- PTK2 (protein tyrosine kinase 2)
- PTPRG (protein tyrosine phosphatase receptor type G)
- PTPRO (protein tyrosine phosphatase receptor type O)
- RAP1GAP2 (RAP1 GTPase activating protein 2)
- RAPGEF2 (Rap guanine nucleotide exchange factor 2)
- REST (RE1 silencing transcription factor)
- RHOA (ras homolog family member A)
- RMP64 (ribonuclease MRP subunit p64)
- RNF6 (ring finger protein 6)
- RTN4 (reticulon 4)
- RTN4R (reticulon 4 receptor)
- RUFY3 (RUN and FYVE domain containing 3)
- SEMA3A (semaphorin 3A)
- SEMA3F (semaphorin 3F)
- SEMA4F (ssemaphorin 4F)
- SEMA5A (semaphorin 5A)
- SEZ6 (seizure related 6 homolog)
- SIX3 (SIX homeobox 3)
- SLC6A4 (solute carrier family 6 member 4)
- SLIT1 (slit guidance ligand 1)
- SLIT2 (slit guidance ligand 2)
- SNAPIN (SNAP associated protein)
- SOX2 (SRY-box transcription factor 2)
- SOX3 (SRY-box transcription factor 3)
- SOX8 (SRY-box transcription factor 8)
- SOX9 (SRY-box transcription factor 9)
- SPART (spartin)
- SPOCK1 (SPARC (osteonectin), cwcv and kazal like domains proteoglycan 1)
- SPP1 (secreted phosphoprotein 1)
- SRGAP2C (SLIT-ROBO Rho GTPase activating protein 2C)
- STMN2 (stathmin 2)
- SYNGAP1 (synaptic Ras GTPase activating protein 1)
- TBX6 (T-box transcription factor 6)
- THY1 (Thy-1 cell surface antigen)
- TLX2 (T cell leukemia homeobox 2)
- TLX3 (T cell leukemia homeobox 3)
- TNR (tenascin R)
- TP73 (tumor protein p73)
- TRPV4 (transient receptor potential cation channel subfamily V member 4)
- TTC3 (tetratricopeptide repeat domain 3)
- ULK1 (unc-51 like autophagy activating kinase 1)
- ULK2 (unc-51 like autophagy activating kinase 2)
- VIM (vimentin)
- WNT3 (Wnt family member 3)
- WNT3A (Wnt family member 3A)
- WNT5A (Wnt family member 5A)
- YWHAH (tyrosine 3-monooxygenase/tryptophan 5-monooxygenase activation protein eta)
- ZHX2 (zinc fingers and homeoboxes 2)
- ZNF536 (zinc finger protein 536)

Set: negative regulation of neuron differentiation
Any process that stops, prevents, or reduces the frequency, rate or extent of neuron differentiation. (Gene Ontology, GO_0045665)
Link: http://amigo.geneontology.org/amigo/term/GO:0045665
